PMC5818890 F4
Homo sapiens, Enrichr library PFOCR Pathways 2023

Study: PMC5818890
Set type: genes read from a pathway figure of a published paper
Resource: https://pfocr.wikipathways.org/

Genes (15):
BCR CP GAK HMGB1 IFNG MSH2 MYC PTEN RAN RHO SRC TGFB1 TLR4 TNF TP53
